Transcription factor: ZNF568 (zinc finger protein 568)
Species: Homo sapiens
Database: ChEA3 tissue library, ovary
Content: genes co-expressed with the factor in samples of this tissue

Co-expressed genes (300):
DSPP, MLC1, ZSWIM4, AQP12B, TCHH, ZNF513, LCNL1, KCNT1, PFKL, PRDM16, ANP32CP, EMC10, RIPOR3, MCF2L, PLEKHF1, FLG, RP11-346C16.2, PTGER1, COL6A2, PALM3, ANKRD20A11P, LCN8, COL6A1, MUC5B, FZD10,
LIMS2, EIF3FP1, SNX21, EFEMP2, ZIC1, CACNA2D2, OVOL3, ESPN, SLC26A1, SLC12A7, MC1R, FSCN2, SLC34A3, CLDN3, VWCE, BRD4, H4C14, RBBP8NL, ZNF875, MEIS1, CICP14, RILPL1, TPO, CYP26C1, CRIPAK,
PRDM15, ALG12, ATN1, CLIP3, MRI1, SH3TC1, FCGBP, ADGRL1, DTX2P1, RFX1, SUSD2, XXCOS-LUCA11.5, ZNF316, RUNX3, LAMA5, IL4I1, LRPAP1, CHFR, ZSCAN25, SSBP2, LRFN3, ANAPC5, UTP3, LMX1B, MINDY1,
LFNG, PTPRU, NPAS3, ADRA2C, FGD5, WFDC2, MGAT3, RP11-578F21.2, GPR17, LTC4S, ITGB4, DIP2C-AS1, TSPEAR, SLC6A8, FGFRL1, JAG2, KCNJ9, TMEM150B, SDK2, ELOA3P, SYS1, MIMS3P, KLF2P3, SNED1, ABHD16B,
CC2D1A, TRIM46, ZNF829, RHCG, FRG2JP, PCDHA12, CEL, IDUA, UNC5B, CHST1, NTN3, ABHD17AP4, POU6F2, GRIK4, TNFRSF25, C2orf81, ADAM8, UCK1, RSPO4, NFIX, RP11-555K2.2, H2AC18, INF2, NECTIN4, MYO15B,
EXD3, DOK7, CTD-2105E13.6, RUNX1, CACNA1B, ZNF790, RAMP1, PCSK7, NOXA1, PLEKHG5, RP11-98L5.5, AVPR2, SACK1F, PRM2, TAS1R1, P2RY2, MGRN1, ACVR1B, PRM3, RBM38, H2AC21, PLXNA1, ZBTB48, IGF2, ADH5P2,
TSPAN32, ZNF341, RP11-512F24.1, ACACB, SLC35H1, TMEM175, GTPBP6, PVALEF, GPR146, CASZ1, GPR173, HCAR1, RPTOR, ANO7, PRIMA1, LBX2, BRME1, DNAJC5, KRT13, SLC25A47P1, SECTM1, PTGDS, ZNF628, NOD2, SRPK3,
WDR6, ZNF345, FNDC11, CFAP157, H4C16, GAS1, CUX2, SYCE1, DIP2A, CALML3, HSPA7, TSSK1B, KCNG2, ANHX, ULK1, ZNF71, ACKR3, KCNJ12, MORN1, MOB2, ZNF529, RTEL1-TNFRSF6B, YJU2B, EPS8L1, NEURL2,
SLC27A1, VWA2, AEBP2, SZT2, GATD3, SPOPL, PASK, PLXNB3, MTCYBP18, KCNQ1, LCN10, FAM43A, CYP2D8P, TMC5, LRP3, RPS5P3, TLX2, CRNN, LRRC71, LMTK1, ZNF585B, FOXK1, POU4F2, RASA4, METTL13,
ARSG, RAD23BP2, TPCN2, PLXNB1, TMEM86B, RP11-72I18.1, ZBTB45P1, ESCO1, SLC2A6, SIX5, GEMIN8P2, GRIK5, COXFA4L2, RP11-146F11.4, ALKBH4, RP11-210L7.1, CXXC5, CERS3, ICOSLG, ADAMTSL2, AGPAT3, GAB4, KRTAP5-8, CATSPERG, MED26,
NOS1AP, P4HTM, ZBTB46, IGSF9B, PABPC1L, NCOR2, GFOD3P, HINFP, RNF152P1, RENBP, LRP4, SRGAP3, KRTAP10-4, RGMA, IL25, MICALL2, FUT3, FBXL18, SLC2A10, TMEM79, ASPSCR1, EPS15L1, TPSB2, PKN1, TBL2,
VWA1, UVSSA, ACOT11, FNTB, KRT5, NUDT16L2P, ACE, OTUB1, PGGHG, TSC2, MATN1, TPPP, SLC6A10P, RP11-262H14.5, PEX10, HACL2, ARVCF, AC090958.1, ZIC4, ISLR, RHBDF1, SCARF2, SETD1B, RNF126P1, BMP8A
